# posttranscriptional gene silencing by rna

Organism: Homo sapiens
Source: Harmonizome dataset GO Biological Process Annotations
Set type: biological process
Association: gene-biological process associations from curated gene annotations
Measurement: association by literature curation

Any process of posttranscriptional gene inactivation (silencing) mediated by small RNA molecules that may trigger mRNA degradation or negatively regulate translation. (Gene Ontology, GO_0035194)

Genes (10):
CELF1 TNRC6A LIMD1 CNOT6 CNOT1 TNRC6C CNOT8 WTIP CNOT7 AJUBA

Link: http://amigo.geneontology.org/amigo/term/GO:0035194
